Factor: DMAP1 (DNA methyltransferase 1 associated protein 1)
Organism: Homo sapiens
Source: GTRD 20.06 (part 1 of 4)
Method: at least one ChIP-seq meta-cluster of the factor in the promoter, -1000 to +100 bp from the transcription start site

Bound genes (9974):
HAUS8, RNF4, SAE1, SAR1B, AL583722.2, MFAP1, ZNF431, SLC22A15, ENSG00000227492, DMAP1, PJVK, AC090912.1, BAG5, GLO1, SRM, OPA1, IGFLR1, LINC03009, EBPL, ZBTB37, SNORA3A, MAP4, AC004233.2, MYL12B, CDYL-AS1,
TAFA5, MOSPD2, MST1, DNMT3A, ENTPD6, MAP3K13, PDIA5, POLD2, MMACHC, EIF4E2, AMN1, ENSG00000281010, SMYD4, SLC44A4, MDH2, ARL6, POM121, TOMM34, RNF145, ARHGAP25, ENSG00000274086, SNORA57, ZNF805, HSD17B2, RCOR3,
SAP18, HERC2P2, CIC, ZNF747-DT, MBTPS1, MIR3913-1, RFWD3, SNORA13, ENSG00000238287, RANBP10, POLD1, TMCC1-DT, OXSR1, SETMAR, PPP1R15B, SNORA26, ABHD11, ENSG00000232874, CDK11A, ITK, TRIM15, TOLLIP, WDR74, KDM1A, DELE1,
DCLRE1C, ZDHHC17, AC012506.2, DYNC1LI2-DT, ONECUT1, CNOT1, SMPDL3A, APOA5, GK, DEPDC1, HINT1, DDX23, WDR45B, CD63-AS1, GPALPP1, BRSK2, TRIM28, CARD10, EHHADH, PPIL2, NUBP1, MAEL, CCZ1P1, AL691403.2, LPAR6,
SDHAF2, GEM, EFNA2, AGFG2, SNRPA, TRIM41, NPDC1, SAXO2, CAB39L, PSMG2, FRA10AC1, ENSG00000245910, C1QBP, ZSCAN26, ARFGAP1, MIR4522, U2AF2, LOC124904613, CKAP2L, JRK, ENSG00000245468, C12orf43, RICTOR, PERP, ERG28,
PWWP2B, F7, HCG9, PIAS4, KATNBL1, DBN1, BRMS1, ALKBH5, CEP83, ENSG00000276805, KNL1, CHMP4C, SNHG19, DNAJC27-AS1, DDX46, HSD17B7, CIMIP5, ASF1B, RPL7, GLOD4, TDG, LENG9, MMUT, ATRAID, GALNT10,
AMMECR1, DHX9, HGH1, HES1, CFAP36, DRAP1, ZBTB44-DT, ELMOD2, SELENOK, ARPC5L, TOMM7, MTHFS, BPGM, LINC01484, SMIM19, TMEM223, FOXN3-AS1, POGK, ZAP70, ZNRF3, GPD1, AL391069.3, SLC27A1, APH1A, TTTY15,
ACOX3, SMARCC1, AC025165.4, RARA, EEIG2, RECK, ZNF638, CATSPERD, POLR3K, PLG, ERAP2, WIZ, R3HDM2, NUDT6, LMO4, NGLY1, SNRPA1-DT, UBN1, NDUFC2-KCTD14, ENSG00000225446, NCR3LG1, ENSG00000273998, INO80, ZSCAN21, FNBP1L,
ARID5B, ENSG00000269139, DYNC2I1, EIF5A, DGLUCY, HMG20A, NDUFAF7, TBC1D16, PPP1R15A, GXYLT1, TRA2B, HNRNPH1, PIGU, GOT1, LOC105374308, SRSF11, PAAF1, SNHG8, SENP6, SHQ1, MST1R, EEF1A1, HSPA5-DT, PCED1A, AL445645.1,
KPNA3, AC008734.2, SLC25A51, POLR2K, TVP23C-CDRT4, FKBP7, PSMD10, PKP3, WEE2-AS1, UQCC5, CCT6A, ENSG00000215464, PLOD3, LRRC8B, ZNF792, UTP3, TBC1D8-AS1, ENSG00000228801, GABPA, NARF, SUCLG1, TEPSIN, GPRC5C, RNF216, LRRC3-DT,
POLR2J4, GNAZ, PYCR3, PIGW, COX15, ZNF274, AL365436.2, ENSG00000271855, EEPD1, NDUFAF4, ZSCAN5A-AS1, HSD17B8, TTC14, ARHGAP21, AC126763.1, ENSG00000217801, ZDHHC6, LOC101926907, MRPL34, ITM2C, KIF12, LARS1, UQCRQ, HIRIP3, ENSG00000259080,
EEF1G, FAM186A, MICAL2, SRSF1, ENSG00000273596, ADM, TOMM70, FRS2, ATG16L2, LPCAT4, TSLIG1, EIF2AK3-DT, VPS53, CASKIN1, SELENOI, AC074286.1, FAM86JP, KIAA1191, ENSG00000280530, ALG9, ENSG00000225442, AC009570.1, TPR, SLC25A39, HECTD1,
AAR2, ENSG00000176124, MYO5B, TEX2, TCEANC2, TAOK2, HSPG2, TCAF1, TRIP10, MSL1, PGM3, ZNF581, CEP295, THBS4, ENSG00000283224, CUEDC2, ACSL5, ENSG00000275646, HS6ST1, AL353708.1, ZNF775-AS1, JMY, ENSG00000281348, LYPLAL1-DT, MBNL1,
SRPRA, GLUL, TMED2, SLC39A3, ANKRD54, BICRAL, DNAJB4, AC245140.2, ATG5, U8, ENSG00000224916, FBXL4, DPH1, NUDT13, UBOX5, NDUFS6, ENSG00000263934, COMMD6, NDUFB5, POT1, PRPF18, ENSG00000227775, SMIM14, PRAG1, DSE,
MRPL39, ENSG00000282527, RPL13A, AGPS-DT, DPYSL2, NUDT21, R3HDM2-DT, PTBP3, C6orf132, STX18, SLF2, ENSG00000278144, SNRK, TOP3A, CHST9, SLC7A7, ARL17A, ENSG00000226853, MOGS, S100P, BRCA1, SNX25, THOC3, EIF5B, SNRPG,
ETV6, CHMP7, ZNF213, NFKB1, PURA, PKP4, DHRS13, PCBP1, LACTB2-AS1, CHD8, DHRS12, TMEM39A, MIR3153, ZNF513, RWDD2B, CLK1, AL158152.2, RPL35A, ZNF106, RNU6-431P, NINJ1, SNHG12, WDR82, INIP, VPS13B,
DDX6, ALDH6A1, AL023803.3, ENSG00000257808, AC013394.1, NAMPT-AS1, PANX2, ENSG00000257921, NFIA, TSFM, LRRC56, HRCT1, ABHD12, TMPPE, APBB2, ARF5, RPRD1B, ENSG00000212978, ENSG00000231770, TSLIG3B, DIP2A, CTDSPL2, AFG1L, PXMP2, ATP6V1D,
AC134349.1, ZNF708, TMEM116, FN3K, KICS2, PC, AC111149.2, ADCY9, MIR7155, AL513320.1, SAMD13, FZR1, PDS5A, TRIAP1, ZFP62, BICDL1, MTPAP, PPP1R11, IARS1, SYNE1, COG1, LOC101928450, ZC3H7A, TUBA1C, HAUS3,
CSNK1G3, VPS13B-DT, MRPL43, LIFR, ENSG00000261431, SUPT16H, BMP4, EXOSC4, ENSG00000267321, FIRRE, NDUFS1, SPAST, AL358933.1, NRF1, MFAP3, BKGD, NKAIN1, GTF2H4, HIP1R, PPP4R1, ZNF839, MRPL33, CUL4A, CCP110, UBQLN2,
DEPDC1B, ZFYVE26, PEX11B, METTL15, ZDHHC16, DRC9, BLTP2, NUP214, CHIT1, ENSG00000259843, CDCA2, CHILL1, GPX3, ARV1, DCUN1D3, ARHGAP32, TMEM258, ZNF606, NRSN2, SRRM2-AS1, CNIH1, STAM2, GDA, ENSG00000215158, STEEP1,
GPN1, BAP1, FBXO4, ENSG00000180385, GFPT1, STK32C, AC083843.2, ZNF771, KDM8, POLR1H, RANBP9, AC009126.1, TSPAN10, SLC5A2, TENT4B, HEXA-AS1, IFT74, AGFG1, KIF9, IBTK, RASSF1-AS1, NDUFA11, YAP1, RMND5B, DSP-AS1,
EOLA2-DT, MUC1, ABL2, TMED3, SLC38A4, TMEM138, NEK3, SACK1H, SFXN4, GFI1B, PROSER2, MYBL2, LOC101929657, ZNF639, ACIN1, ZNF7, PRIMPOL, STOML2, AL031848.1, PTS, STK10, DHRS3, AC064836.3, MRPL19, SERBP1,
GGCT, TRMT61A, ENSG00000258620, CYP20A1, PRDX4, ZNF483, ENSG00000259784, RUFY3, AC145285.6, SSRP1, ENSG00000272617, SERPINA11, AL139383.1, ZNF551, PRKCA, LGR4, CLCF1, ZNF587, NKAIN4, CPN2, HNRNPA2B1, KLLN, CHD1, PFKM, ZNF468,
CGRRF1, MAPK9, MRPL48, HPS4, RPS6KB1, MTHFSD, CRAMP1, UNC93B1, C1GALT1, HDGF, INAVA, NAA20, IL17D, ABALON, LRRC27, U2AF1, CLK4, NAXD, GNG4, TMED10, GLYR1, ENSG00000116957, CATSPER2P1, DGAT1, STX16-NPEPL1,
EPS8L2, MED14, NCOA1, NDUFA7, BOD1, OPA3, CHD2, ZNF414, THAP9-AS1, NOTUM, PCMTD1, KLHL21, PRPF38A, TOM1L1, ENSG00000253695, ALKBH8, PPP1R8, GGT7, MEAF6, MPDZ, H6PD, DYNC1LI2, ENSG00000196826, CHLSN, CDC14A,
PTTG1, HEXIM2-AS2, PLD6, DPH7, NOB1, NUP62, KDSR-DT, PRR11, QARS1, FCSK, TIMM10, MATCAP1, ENSG00000232104, PDIA4, EIF2B4, NSUN2, SCRN1, ZNF501, CEMP1, AGTPBP1, SCFD1, RNF5, KRT8, POLM, HS3ST5,
MIR194-2HG, CDT1, RC3H1-DT, GALT, TRIM46, TMEM131L, MAPK1IP1L, ZNF670-ZNF695, SRP19, ATXN2L, TNPO3, WDR13, RPS7, PIK3CD, BET1, PAICS, CTSH, MIEN1, SMIM29, RN7SL774P, ST3GAL1, LOC124902769, ENSG00000271616, ILRUN-AS1, IL34,
ZNF70, COPZ1, MARCHF7, TFR2, KYNU, LIAS, FAM86FP, TRAPPC9, LRRC23, PCID2, CCDC167, DNLZ, PURB, MRPS21, SRSF5, PLEKHA6, ENSG00000247199, EP400P1, TIPE1, C1orf105, CFL2, MRPL55, ENSG00000252211, POLR1G, LOC127814295,
NEK11, BCAP31, ENSG00000228015, SEMA4G, AKAP8, CYTH2, RAD51-AS1, DBNL, SREK1IP1, NAPG, GLUD1P2, BRF1, ZNF778-DT, SECISBP2L, RNU6-1, ASGR1, PPFIBP2, SBDS, LONRF3, IRF2-DT, ENSG00000255254, ZFPL1, GNAI3, SNTB2, ENSG00000227398,
UGCG, KATNA1, MIR5091, GLOD5, ACACB, RIC1, RNU1-2, NME4, FLVCR1-DT, INCENP, MRPS27, DR1, KHDRBS3, SLC2A9-AS1, PIK3AP1, ENSG00000261553, CTNND1, DCUN1D5, ENSG00000278966, SLC27A5, ZNF207, TMEM87A, Y_RNA, VPS18, NASP,
RAB3IP-DT, SGPL1, ENSG00000215790, RNA5SP60, MOSPD1, CUL3, GTF2IRD1, PPP6R3, ZNF12, KIN, SVOP, CDH24, ATG16L1, RTKN, PANK1, PHF1, APP, PIK3R1, B4GALT1, CDK6-AS1, EIF2B1, TMEM230, ENSG00000257379, MLXIP, NUDT18,
AP5M1, TAF4, CCDC112, GSTK1, CCDC59, BET1L, TIMM44, HNRNPUL2, KHNYN, LINC02525, CAGE1, TCEA1, SIAH2, IP6K2, BRCC3, KDM6B, GATD3, SLC9B1, LOC124900339, CYB561A3, NLK, BMPR1A, ATXN7L3, FAM3C, SDHD,
GAR1, SEC24C, PIBF1, VPS52, CLN5, PIGBOS1, IL17RE, AC005224.1, YTHDC1, ZNG1B, ENSG00000259595, AC025048.1, EFL1, AC004771.4, INTS12, NIT2, KANK2, ATMIN, CTSV, AL355075.4, CDC20-DT, NR2F1, CETN3-AS1, LSM5, NRBP1,
METTL14-DT, GRN, ATL2, ENSG00000274798, STMN1, ENSG00000231160, ZBED1, ZBTB20, MRPS18A, DUT, TPRKB, H2AC4, PPP2R1A, HEMK2, MROCKI, SH3GL1, KNSTRN, KGD4, HELB, OXNAD1, CDK2AP2, SCRIB, SNORD15A, EPHB4, GCDH,
SPIRE1, KMT2E, ATAD3B, TXNDC9, TMEM14B-DT, CDR2-DT, TBCK, TTC14-DT, INSIG2, ZFP14, ENTPD3-AS1, UBP1, ENSG00000235214, MCPH1-DT, EPRS1, MXI1, SMAGP, MADCAM1, AC105429.1, SUGP2, CUTC, ENSG00000230337, ENSG00000233038, BLOC1S2, DPH6-DT,
B4GAT1, ZGPAT, AGL, TULP3, ATAD3A, G2E3, DTD1, EXOSC10, ENSG00000260778, CASP8, SELENOS, SH3PXD2A, NUFIP1, HCFC1, TIPRL, SLC39A6, HPCAL1, SPSB3, PIERCE2, EGOT, SLC25A20, LINC01902, RPL26L1, PPIH, OPLAH,
AF129075.2, CRIM1, CFAP184, LINC00479, MAPKBP1, ENSG00000279257, PARP1, RPL36AL, RNU6-7, MAF, ZBTB7B, DOT1L, STARD10, PLEKHA7, RNF170, AC091212.1, PPARG, ZNF91, MFSD11, SHC1, MND1, DLL1, KDM3A, PPP6C, ANO7,
ENSG00000277755, GTSE1, ENSG00000230647, GPR176, SLC39A9, ANKDD1B, ASB13, SOX12, ENSG00000261427, CDK12, ALG10, LOC100419318, LRCH1, CHID1, USP14, TCTA, AC114271.1, KRR1, SUPT20H, ENSG00000174840, SOD1, ZER1, ENSG00000268186, PACSIN3, NDUFB6,
NUDT4, F10, SNRPA1, AC009097.2, RNU7-1, SPCS3-AS1, HADHB, TEX9, SVIP, OTULIN, NSL1, DRG1, ENSG00000272869, PSME3, CASK, MKI67, DLGAP5, ENSG00000260007, NDST2, AL357033.3, SETD5, TOMM22, MYO1B, ENSG00000156273, SFT2D3,
SLC25A35, SF3B6, SS18L1, TRAP1, COG3, FBL, CCDC174, RGMB-AS1, SH3BP2, LINC00112, CENPS-CORT, ENSG00000254483, ORC2, PRR5-ARHGAP8, PHLPP2, IRF2, TOE1, ENSG00000257327, CFAP410, GGPS1, TSNARE1, ZNHIT6, AC004895.1, TLK1, ENSG00000267144,
PTPN12, MRPS11, LOC124904917, SETD1B, PARP9, PAWR, SPATA17, SNORD49A, DHX15, ORC3, ITPA, RALA, JSRP1, EXOSC6, ENSG00000267278, MRM2, C16orf46, MYO9B, TRAF7, ENSG00000255145, ENSG00000260498, MVB12B, ENSG00000280194, TMEM70, SPRY2,
CCDC24, SLC35H1, COQ5, SLC39A11, AC004908.2, AHCY, ABHD8, LINC00933, CHD6, RF02164, ZCCHC18, CYP2E1, OAZ1, SNORD46, TKT, H4C4, METTL9, SLC45A4, COQ6, PIGN, GPT2, GNL3L, IRAK1BP1, PSMB10, RPL30,
CWF19L1, LOC105370532, RHOF, ST7L, UBTD1, CLUL1, ZNF345, PSMA3, TMEM121, BTAF1, FBXO46, MFSD8, BAX, KHK, ENSG00000273724, ZNRD2, MRPL18, RAB27B, CWC27, NEK5, SULT6B1, SEMA6A, MIR7973-1, NUCB1, RCOR2,
ENSG00000275630, MMS19, KCNK12, IST1, TAF9, ENOPH1, MAT1A, AAK1, AGXT, LRRFIP1, RASD1, ZNF682, VPS13A, KCNQ1OT1, RAB4A, THUMPD3-AS1, CPD, FAHD2A, SMIM14-DT, ENSG00000264630, RASA1, DONSON, ANP32E, DIS3L, LOC105369167,
SSNA1, C17orf67, AGK-DT, EIF2AK4, NOL12, MANBAL, SRSF10, ENSG00000269026, ENSG00000271335, NLGN2, ENSG00000120709, ZBTB33, ENSG00000229947, PPP5D1P, AC110769.2, SLC25A46, ABCA4, FAM161B, RPL22L1, ENSG00000231154, WDR93, RFX1, ZNF235, PARPBP, EEF1AKMT3,
ENSG00000164053, PSMD6, FAM222B, CFLAR-AS1, DZIP3, LOC124903629, TP53, ORC5, STN1, ENSG00000206828, ALKBH6, SNRNP200, HOOK1, ACBD3, CCDC134, RASGRP2, HPN, PSMB1, SPATA20, TAB2, PAK1, CLDN16, TMBIM1, MOB4, AMN1-AS1,
AC119427.1, PVT1, RAB5IF, EZH2, MEF2A, CRTC1, BBOF1, RBBP9, LMCD1, ELOVL1, SUSD1, RNU6-237P, ZSCAN31, LDLRAD4, ENSG00000277142, ENSG00000277502, GTF2H1, ARID4A, RNU5A-1, RASL10B, TROAP, ZNF443, ZNF629, MIR4795, DPH2,
SACS, BID, AC242988.1, ENSG00000273154, CNTRL, ADNP, HDAC4-AS1, ATP6V0CP3, NDUFB10, THOC7, NUP98, CNOT8, LINC02897, HSPA9, S100PBP, LIG3, CBY1, MIR4664, CDC16, MIR193A, RSPH3, TRIM52, VPS33B, NGRN, ZC3H6,
MPRIP, C2CD4A, GALNT1, FAM216A, ENSG00000270344, ENSG00000271040, HLA-A, MED1, LMNTD2, SPRED2, ENSG00000181222, AC079305.1, CCDC144NL, MRNIP-DT, FRG1BP, ZNF546, LOC100652967, KDM1B, FOXQ1, SLC13A3, RPS3, GGT1, ENSG00000231856, PEX10, LRP6,
CD59, MRPL53, C5orf63, POLDIP3, DOCK7, PRKAR1A, FAN1, MIR5707, SNIP1, MRPS33, AP001160.2, HAUS2, PRTG, ARL5A, PTK2, CEP250, ENSG00000249262, CEP57L1, MCM3, RNU6-2, TAF1B, IMPA2, DIMT1, NDFIP2, AC087752.3,
GOLPH3L, TM2D1, ALG3, GOLGA4, CALD1, FAM21EP, OSR2, ZNF429, PRPF40B, ACSL3, RNPS1, POLG-DT, GORASP2, CCDC86, ENSG00000230710, ABITRAM, MED13L, EVI5, ENSG00000260742, PWP1, CNPY2, HCG25, TXNL4A, ENSG00000271380, CYB5R5,
FUNDC1, NODAL, TMEM11, CEP162, SLC39A1, WBP4, SNX2, RAB27A, BHLHE40, ZNF570, LOC124900275, MEMO1, TPM3, RPS8, AP003068.3, SEMA6C, ENSG00000145979, SLC71A3P, SSTR5-AS1, ZMAT1, COMTD1, KIF16B, CACTIN, ZNF614, PHAF1,
IGFL4, SLC25A1, SSR4, GOLPH3, SAMM50, YWHAH, IRS1, LYRM4, LINC02028, ENSG00000235042, MYPOP, STARD7, DHRS1, EIF2S3, VASN, TP53BP1, LCK, ERICH1, ASNS, AC008622.2, SSBP4, PFDN2, IRGQ, RNGTT, ENSG00000277782,
POTEF, TPRA1, AC011815.1, BLVRA, URGCP-MRPS24, SNORA14B, ZFAND5, DUSP10, LOC100505942, ENSG00000266950, TIGD4, POP5, FAM228B, MIPEPP3, MTARC2, LRCH3, UBQLN1, TGFB3, CSTPP1, FAM161A, MSH5-SAPCD1, TTC12, KCNAB2, TASOR, POLH,
ENSG00000263020, PDIA3, ENSG00000281501, NAF1, GPRC5D-AS1, UPF2, MGRN1, SLC10A3, MIS12, AC104662.2, RPS17, MOCS1, IGF2BP2, ZNF169, CPNE3, HIF1AN, RPL13P5, SLC41A3-AS1, MIR4479, ZCWPW2, OTUD4, GOLM2, ATG4B, NDFIP2-AS1, LMBR1,
FBLN1, ENSG00000280987, UQCC4, AL354861.3, CCR10, EMILIN1, STAT3, MDH1, ZFYVE21, TICRR, PCGF1, ENSG00000272459, TLK2, NUDCD3, ARRDC2, HEBP1, ENSG00000243024, AC008572.1, RHOT2, CMTR2, NOPCHAP1, ENSG00000260031, NEURL3, RBM15-AS1, PORCN-DT,
CHERP, CTPS1, SHARPIN, REV1, VWA7, MYCBP2, CDC37L1, ENSG00000271284, RRS1, TEAD1, STARD5, SATB2, ENSG00000280046, SLC16A6, BBX, MYL12-AS1, NLRX1, SPRED1, MANEAL, BTN3A3, LSM1, LPCAT3, CRYGC, SNORD84, CLDN7,
ENSG00000255663, DAB2IP, HIRA, TRIP11, FYN, POLR1C, UPF1, PNPLA6, SH3BGR, ODC1, AC079305.3, CDKN1A, PAH, MED23, PRECSIT, MCRIP2, RBM17, DLST, RABEP2, MPZL2, PGP, PDE4D-AS1, FBXL18, ZNF253, ALG8,
PHF10, BTN3A1, ARAF, COP1, OTULIN-DT, ZNF184, GSX1, JMJD1C, LINC01409, ZNF687, DVL3, AIFM2, CDC37L1-DT, SNORD45C, PPP3CA-DT, TFDP1, TAS1R1, JARID2, TVP23B, ACTL6A, AC002310.2, TMEM165, TIMM17A, RRP7BP, OTUD5,
BACC1, HSPA1A, DAZAP2, CCDC186, ILF2, ZFYVE27, UTP25, AC093512.1, SLC27A2, AL138831.1, POLE4, CRYM, HERPUD2, ENSG00000259235, USP46-DT, SMG5, CDK19, FLCN, TERLR1, DRC8, ROMO1, PDGFRB, UBXN7, SLC25A22, AC005540.1,
ENSG00000230530, PRELID3A, LOC101927572, LINC01569, HKDC1, MGAT4A, CHEK1, ELP6, DNAJC8, NEDD8, TJAP1, MMP15, NCAPH2, ENSG00000260992, PGBD4, ULK3, MKLN1-AS, LSR, PLPP5, FANCA, SULT1A2, HOXC6, HID1, NARS1, NAB2,
UQCRC1, ST6GALNAC6, IARS2, AC064801.1, PSMD13, NSMCE4A, ECPAS, ENSG00000254732, TPMT, ENSG00000264538, PAFAH1B3, LMAN1, GTSE1-DT, CYB5R4, AL021878.2, AC090844.2, RSAD1, LIN7B, TAP1, SERTAD2, ENSG00000278050, CYP4V2, ENSG00000196295, ACTB, TGFBR3,
PPP1R12B, BRWD3, ENSG00000264404, AC118754.2, NSUN3, ENSG00000272853, FARSA, TAF12, MIR4470, VWA8, GTF2A1, ZBTB38, LRRK1, MPG, LOC101927702, POGZ, PANX1, BRIX1, RBFOX2, HAAO, CRY2, TCERG1, CHP1, FZD2, NDUFB11,
CEACAM16-AS1, SNORA78, ENSG00000242797, RNF169, CXCL16, ENSG00000196741, SLC38A1, USP1, COQ10A, TATDN2, NQO2, WARS2, DNAAF3, AP4M1, ZNF737, RAN, SYT8, RCAN3, MOV10, CELSR1, LOC105370921, ENSG00000261220, PECR, C15orf61, SETD9,
ITPRIPL2, AC245052.1, KIF27, UBR7, PRDM15, ZNF799, HSBP1L1, ENSG00000253102, MIR375, TBC1D12, TASOR2, PRDM10, CNST, AKAP1-DT, HGFAC, ERCC6L2, ATAD1, SPHK2, TNKS2, TSEN54, TSKU, MIS18A, UTP11, PRKACB, ENSG00000226465,
BTBD1, FTSJ3, ENSG00000263063, HMGB1, SPICE1, HDHD3, BUB1, ENSG00000268790, ZNF354B, LINC02166, PEX16, ENSG00000282870, LMF1, COMT, RPS27L, GPATCH11, GTF2H2C, ENSG00000267036, ZNF622, MED31, WDR5B, RPL23A, CCDC82, COPA, WDFY1,
LRRC51, WDR6, LCN12, NUDT3, RFX5-AS1, RNU6-323P, MYO18A, RBM22, CUL5, RSBN1L, RBM4B, ERF, FBXO22, PPIL4, SCYL1, SCAMP5, WDR1, RPP38, GBA1, MAK16, MAP3K7, ZNF674, ARHGEF7, MYOM1, PUS7,
HDAC1, TMEM63B, PRMT3, ETV2, CCDC9B, ENSG00000244513, CIB2, RPN2, ZNF146, LINC01770, TRMT1, RPL10A, WBP11, YWHAZ, MRPS24, NLRC4, APOC2, ENSG00000260430, MZT2A, STK3, AC108134.2, GK5, SLC16A3, CEP95, MANF,
NMNAT1, ACADM, SLX4, PRKCZ, NR2C1, ENSG00000235689, SLC7A5, CEP85, PRKCZ-DT, FASTK, TMEM254, GDPD1, ENSG00000263884, ACTG1P25, PCBP2, SETD3, NT5C, UBA6-DT, ZBED6, PGBD5, CLPTM1L, ERCC5, FAM117B, LINC01089, ATF7-NPFF,
ERCC3, UBE2J2, ZMYND19, PKD1P6, NFYA, MCM9, UBFD1, GNAI2, INAFM1, TZMP1, SLC27A4, CUL4B, TMX2, PHF8, SERPINA5, NECAP2, GGNBP2, C11orf71, SRP14-DT, RNF25, ENSG00000250938, PDE4C, ENSG00000276958, LIPC, MITD1,
ACYP1, HARS2, AKR1C1, ENSG00000259347, PPP1CC, SPECC1L, TBCB, PTPN2, ECI1, H2BC13, IK, PRH1-PRR4, ZDHHC7, ATP6V1C1, HNRNPDL, KCTD15, ENSG00000273189, SUMO2, NCBP1, AGPS, LRFN4, U2SURP, FANK1, WTIP, AC010198.1,
TIMM13, SESTD1, NBPF25P, RPA1, ISY1-RAB43, TTLL4, NR1D2, LSG1, AP002761.4, ISLR2, MBNL2, DRAM1, MRPL37, MSL2, ENSG00000260774, URM1, KIF20B, DCP1A, FABP5P3, SMU1, PABIR1, FTH1, ABHD18, AP001267.2, FEM1C,
SNRPD3, CCDC90B, PHETA1, PNRC1, EPB41L2, CCNC, NDUFS4, AP003419.3, ARF4, NID1, CISD3, RIPOR1, APOL6, RSL24D1, ENSG00000280151, ENSG00000279446, CD151, STT3A-AS1, LARP4B-DT, AGMAT, HMGXB3, OAZ2, TBL1X, ENSG00000256206, KLHL32,
HNRNPK, LINC02889, SMARCC2, ETFA, CHAF1B, DHX16, ENSG00000264300, ENSG00000271918, ARHGAP1, CNGA4, ENSG00000268889, XXYLT1, RPP14, ASPH, DHRS4-AS1, TMPO-AS1, MAGOH, AL049780.2, ENSG00000269038, ATM, AC002128.2, MATCAP2, REEP5, AC069213.1, PROC,
RHOA, SEC31A, FKBP10, ZC3H12C, STIM1, ENSG00000004866, XRN2, ESYT2, CERK, SDHB, SMAD4, ISG20, AL359182.1, ZDHHC18, ZNF768, AC068205.2, COPB2-DT, KDELR1, AC105935.1, CBX6, CBLC, RNF185, GSN, TFB2M, ACP1,
MPHOSPH6, ZSCAN23, SLC18B1, PYGO2, AC132872.1, CDC42EP4, CIAO3, LHFPL5, COPS7B, ARHGAP18, SPTY2D1, KCTD7, EEF1B2, CSPG5, FAT1, ZNF528-AS1, AC078846.1, VILL, ENSG00000255182, RRAGC-DT, RBM4, VCPIP1, NAGK, EMC9, PLEKHB1,
CDKN2D, SHH, NAA30, ZNF408, ATP13A1, RHOC, ANXA4, DDX11, ZKSCAN2-DT, PDLIM2, SLC35D1, XPO4, MIR320A, SFSWAP, GANC, LCORL, SLC1A5, CHTF18, NUDC, MCL1, NOP56, PCDHB2, USP40, GTF2I, AC134043.2,
LOC101929609, AC090527.3, DTNB, ENSG00000282804, TRMT6, FBXO6, CDYL, RPL35, UNC13A, DYNLT1, QKI, NT5C3B, PSMA2, CCDC51, FXN, NR2F6, SHOC2, CDC42BPB, MED26, NSMCE2, MLH1, COQ8B, ZNF222, MYLIP, GPC6,
ENSG00000223635, REST, CATSPERG, ENSG00000270761, CDK18, TET1, RBM14-RBM4, PPME1, RABGGTB, MCM5, NME1-NME2, ENSG00000277602, MRPS30, TRA2A, ENSG00000213888, SERINC1, SNORA7A, RBBP4, ALG1L9P, RPL28, ENSG00000267261, TRIR, TTC19, SOX9, IWS1,
MIR4519, ABCF2, SPECC1L-ADORA2A, RAB35, UQCC6, PCGF5, DYNLT4, CRIPT, ENSG00000141979, PLEKHG6, VPS11, CERS4, ENSG00000172014, ANKUB1, SCAMP2, RPS6KC1, SLC35F2, SRRM2, RAI1, FIGNL1, HSD17B4, DDIT3, AL627230.4, FASTKD5, ENSG00000259984,
HNRNPH2, VPS4B, LTB4R2, CPT2, ARHGEF19, RN7SL832P, ADSL, MAFF, PATL1, ENSG00000266473, MTRES1, NUP93-DT, CENPS, MIDEAS, ACTR5, MCRS1, ARHGEF16, ENSG00000237786, ENSG00000253669, ENSG00000262879, TMEM232, APOL3, ENSG00000105793, LINC00240, ENSG00000163156,
HSD11B1L, NBPF1, ZNF140, NBPF11, ENSG00000258653, HMBS, FNDC3A, AGPAT1, POLR1A, IRAK1, BCAN-AS2, APOF, AC093627.3, CA13, KIF23-AS1, LINC02321, AC100835.1, YIF1A, OLA1, UGT2A3, TOMM6, NOP14, PISD, ENSG00000282836, PYCR1,
ESYT1, BBC3, WNK4, WDR26, ARRDC1-AS1, MINDY2, IL1R1, ZSCAN16, METTL2B, MBLAC2, ENSG00000260101, RBM26, TMEM192, CIMAP3, IFNLR1, PRRC1, AP3D1, HSDL1, DENND4A, QRSL1, TLCD2, ZNF85, EIF3H, PLK1, RPAIN,
PPP2R3C, ZNF419, NHEJ1, GOPC, ZNF740, NRAS, APOA2, ENSG00000236542, STUB1, AC254633.1, NUPR1, CRNKL1, ENKD1, NUDT9, AGO2, ZNF280B, CASP6, SREBF1, SEC62, EEF1AKMT2, ANKRD36C, TNFRSF10A, SNORD48, ZNF200, NFIC,
E2F3, SLC33A2, DLX1, ZNF321P, TMTC4, KPNA7, QSER1, ENSG00000249572, CDCA8, OBSCN-AS1, RING1, KRIT1, RNA5SP155, SEC24A, LINC02609, SSTR5, LRRFIP2, SLC29A1, ENSG00000253552, AL136301.1, RBM25, WBP1, DDN, ENSG00000225969, SEPTIN7P13,
SYN3, NECTIN2, ELOB, GSTCD, ENSG00000259687, SMARCA2, MICOS13, CCDC34, ZNF317, AMMECR1L, RIBC1, LOC105376944, CIRBP, THAP7, PTEN, DUSP1, RAB17-DT, SEC16A, C19orf47, PIDD1, SRGAP1, ABAT, PGRMC2, EHD4, LANCL2,
AC008608.2, BPHL, SLC38A8, DLX6, SRA1, SLC2A9, ZNF652-AS1, RANBP1, ENSG00000256646, ZSWIM4, GTF2IP4, NME6, MIR100HG, PDE8A, HAL, TUT7, DRC4, ZNF280D, ZNF544, HTRA2, OTUD1, ING2-DT, ACE2-DT, PEX6, PLEKHH3,
EXOC5, CBLL1, NPHP3, PEMT, GSDMD, SLC35A3, LINC01273, TPRG1L, MRTO4, TRAPPC2, GLS2, ZNF587B, GPR137, PPP3CB-AS1, ZFPM1, RABGGTA, NFE2L1-DT, LAMP2, AMACR, ENSG00000233797, USP42, ENSG00000268107, ENSG00000226200, CASP9, RDX,
IRF9, TGFBR2, PIMREG, LINC01572, UBE2D1, SNAPC4, CMTM3, HM13, BIVM, SLC12A2-DT, AC008641.1, CCNF, ENSG00000257303, PRR7, ACTR2, AC020765.2, BMP1, AL137802.2, EEF1D, CUX1, ASCC1, GLTPD2, DDX1, TPD52, LEO1,
ENSG00000267084, YIPF3, SDCBP2, SH3BP5L, MIGA1, RN7SL525P, EME1, TTC39C, ENSG00000236021, AL139120.1, SNAP47, OXR1, FADS1, JUP, ITGB4, AC016027.1, TINAGL1, FUBP1, MEF2D, TLN2, ITSN1, VMP1, ENSG00000233483, ENSG00000272502, RERE,
PATZ1, SNX5, ENSG00000260281, INPP5D, PPP4R3A, ENSG00000238123, IL10RB, RPS6KA5, LINC00242, RRP1B, ANXA2, H2AC15, AC023509.3, SYNJ2BP, SH3PXD2B, ENSG00000256377, TGILR, DIS3, ATP6V1G2-DDX39B, ZNF324, DIABLO, ACTL8, POGLUT2, TOP1MT, IVD,
TAF10, NOTCH2, MIR4727, HSPA8, HNF4G, DLGAP4, MON1A, LINC01600, CACYBP, HEATR5A-DT, RNF149, AL356652.1, LSM14A, SLC25A45, MAP3K14, ENSG00000267314, HILPDA-AS1, RFXANK, ENSG00000228327, ZNF420, STOML1, SCARB1, RPL31, MRM1, PHC3,
KATNIP, GM2A, ENSG00000223398, DISC1, IDH1-AS1, C5orf24, ENSG00000278013, ENSG00000260608, PFDN5, NAP1L4, DOLK, CENPQ, ENSG00000278922, ACAA1, ABCB6, TRAPPC4, MGMT, CEP112, UBE4B, CROT, RPLP0, MAMSTR, C12orf57, SLC35E2B, RPL37A-DT,
AL138966.2, SPATA1, ENSG00000279407, RUSF1-DT, ENSG00000269590, SCD, ZNF783, ATP6V1B2, ZBTB6, TRIP4, DOP1A, SLC5A3, ZNF217, RAD23A, TEAD2, CLK3, VPS8, ZNF519, UGGT2, ARHGEF1, TFIP11-DT, ENSG00000272525, EMC2, OXA1L-DT, NCOA7,
AC021549.1, ZNF569, NDUFAB1, AL139099.4, MZT1, AC110285.5, ENSG00000272741, RAD54L, C1GALT1C1L, KLHL7, RNASEK-C17orf49, CROCCP2, AC008750.5, SNX18, CDIP1, RIDA, SRP72, GINM1, CYTH3, C1orf159, THAP3, SNRNP25, TMOD3, MRPS31P5, KCTD20,
CMPK1, AC083900.1, MIR574, ARIH2, ATXN2, EIF4A3, NCOA2, LINC02965, RNU2-17P, ANAPC4, ANAPC13, ENSG00000267228, GPER1, TXLNG, VCL, MIR548AL, ENSG00000244300, SEPTIN7, SMCHD1, PCBD2, AKR1C3, CCDC3, HEY1, ENSG00000258728, CYCS,
KATNB1, BTBD7, GPR6, PTCD1, NME1, VWA8-AS1, VOPP1, BATF2, KPNB1, SEL1L, SPATA13, RITA1, TUFM, ZNF280A, ENSG00000280440, GNL2, ATOSA, TRIM26, PHYH, ENSG00000213486, TGOLN2, ZNF512, VPS16, ABCC2, FZD4,
TSC22D1, MBNL3, IL4R, TAPT1, CYTH1, MRPL10, VRTN, LAMTOR4, CCDC22, IMPACT, IDH3G, MYH9, COBL, ENSG00000258674, SMARCD1, SEC22A, SUGT1P4-STRA6LP-CCDC180, TSEN15, DDX39B, CYB5D1, RBFA, SNX1, TANGO2, YLPM1, CARD19,
PMP22, PDF, ILRUN, PYCR2, MDM4, RBM12B, EDA, ANKRD17, SMURF2, LINC02259, SFT2D1, BBLN, VPS72, MT1G, ENSG00000279613, AIMP2, RAD21L1, AP001432.1, ENSG00000280734, ENSG00000240790, SOCS5, ENSG00000260927, AFMID, LINC01607, CCDC57,
WDR41, IMPA1, CREBZF, SLC38A6, HDAC11, WWC3, KLHL30, MPPE1, GALNT4, NBPF14, C3orf38, CLDN14, USP54, SNHG16, KCTD3, PFN1, AATBC, ZNF598, AC007881.3, SLC37A3, DNAJC7, ADAR, FASTKD1, ADA, APOA1
